Transcription factor: Batf (basic leucine zipper transcription factor, ATF-like) (part 1 of 4)
Species: Mus musculus
Database: TFLink, small- and large-scale evidence

Targets (11262):
Map3k1, Atox1, Agtrap, Zfp143, Psmb5, Stam2, Pus7l, Gpatch2l, Neu1, Ubxn8, Zbed4, Banf1, Zbtb8os, Tet2, Acy1, Prdm1, Sfxn5, Safb, Tmem33, Ppid, Gorasp1, Ddx10, Rsph1, Parg, Trib3,
Por, Psmd5, Dtd2, Stk38l, Tmem125, Cimip3, Ctsc, Cdh24, Prc1, Tspan3, Psmg4, Recql4, Mthfd2l, Arhgap15, Osbpl3, Tdp2, Vps35, Scfd2, Kpna3, Pcmtd1, Timm8b, Prr7, Hars1, Erh, Rplp0,
Gm28047, Zc2hc1c, Jak2, Poc5, Gpn1, Carinh, Spdya, Zfp827, Rnf34, Faap100, Lyzl1, Cdkl2, Rnf41, Chmp4b, Ndel1, Cflar, Fbxw5, Fxyd4, Fbxo46, Wdr41, Ago2, Serhl, Rbm7, H2ac21, Cenpa,
Ubqln1, Pde1a, Zfp213, Clic4, Socs6, Prdm2, Hus1, Ift88, Acaca, Usp46, Sec11a, Timm21, Pex5, Chmp6, Smad9, Usp12, Cstdc2, Smu1, Lcor, Rad54l, Cyp1a1, Ddo, Slc44a1, Eid2b, Mier2,
Pam, Ift38, Tspan13, Fcsk, Apex2, Cstad, Ddc, Setx, Tmem270, Fhip1a, Usp38, Hoxb5, Rom1, Ncbp3, Scrn3, Oit3, Zfp212, Srr, Dnajc30, Dip2c, Lrp6, Ptbp1, Pkd1l2, Erfe, Camsap1,
Akr1c18, Uqcc4, Rnf217, Nme2, Eif2s3x, Ogdhl, Crppa, Tpr, Slc25a1, Bach2, Ddt, St13, Arid5a, Slc30a4, Reep2, Sdf2, Rtn4, Kifc5b, Snapc1, Ccnl1, Cyhr1, Ctnna3, Crebl2, Setbp1, Prr11,
Togaram1, Casd1, Dad1, Mtres1, Mfng, Zhx1, Padi6, Chchd2, Setd1b, Cdkn1b, Ints6, Slc25a46, Slc26a5, Hdhd3, Fbxo3, Ckap4, Apex1, Hspa9, Usp42, Rbm15b, Eps15, Ip6k1, Ecpas, Dcaf11, Ferry3,
Plcl2, Rnf144a, Mmp9, Proc, Zcchc2, Ltn1, Ppfia1, Sprr1a, Madcam1, Tubgcp5, Idnk, Ccdc180, Rab8b, Ms4a6b, Mbip, Ptbp3, Mpc2, 2310033P09Rik, Cd3e, Hdc, Myo18a, Ggnbp2, Ctps1, Lbh, Mettl4,
Snai3, Optn, Ing2, Fndc11, Rbm43, Polr2f, Zfp709, Tmem222, Hmmr, Arf4, Ecm1, Clip1, Tab2, Ccdc25, Zfp282, Endou, Eif6, Cel, Slc35f5, Nudcd2, Rpl29, Prkd2, Fgf18, Or10q3, B4galnt1,
Kat2b, Snap47, Smarcc2, Plekha4, Slc35d1, Ddx27, Shc3, Phf2, Cdip1, Hormad2, Zdhhc12, Prkar2a, Uggt2, Srpk2, Thap11, Kifc2, Tcerg1, Tpmt, Rcvrn, Fsip1, Nfkb1, Suz12, Hdac4, Pgap6, Mon1a,
Slc4a2, 3110001I22Rik, Tamm41, Nol6, Dusp14, Coq8a, Slc25a5, Lyl1, Il17a, Txlng, Nr1d1, Zc3h13, Atp1a1, Mical2, Gm6034, Flna, Abraxas2, Kat14, Nipal3, Noa1, Myo10, Glmn, Ncf4, Rasd1, Arhgap27,
Hmg20b, Cep41, Sgms1, Them4, Pfdn5, Ppp2r3c, Map4, Akap8l, Klhdc3, Palb2, Acadsb, Ppih, Haus7, Git2, Phf5a, Ppp1r13b, Plekhm2, Galc, Trim9, Celf3, Vav3, Usp50, Dnaaf10, Dnal1, Lap3,
Cdc14a, Lrrk2, Men1, Klrc2, Marchf3, Alg11, Pla2g3, Zfp386, Actl6a, Dipk1b, Trip12, Efcab12, Dna2, Eftud2, Fgfr1op2, Zdhhc2, Trpv2, Ppp4c, Ddhd1, Nme6, Zkscan5, Pou2af3, Dvl1, Tnfsf9, Creg2,
Ino80b, Smg9, Sdcbp, Hddc3, Ess2, Supt7l, Man1c1, Carnmt1, Kctd6, Cwc15, Samm50, Immp1l, Atf6, Nob1, Exosc7, Pard6a, Thumpd1, H2ac18, Eef2kmt, Mycn, Itgb1bp1, Gtf2a2, Swt1, Wiz, Mcm6,
Akap8, Card11, Exoc1, Rab8a, Ccnf, Wdr31, Nudt6, Zfp335, Acmsd, Uqcc1, Gusb, Dpm2, Ddx60, Abcb1a, M6pr, Ankrd12, Bmal1, Rabep1, Kbtbd4, Arcn1, Srebf1, Nploc4, Tram1, St8sia1, Rictor,
Stkld1, Ctla2a, Anp32b, Otulinl, Slc25a4, Pou2af1, Ndufs3, Sdf2l1, Zbtb7b, Zfp668, Josd1, Cyria, Gnpnat1, Nmnat2, Nfe2l3, Timeless, Vamp3, Zfp74, Mdn1, Btbd8, Ddias, Fam131b, Zpbp, Cox15, Reep6,
Islr2, Med22, Slc20a1, Mat2a, Cfp, Aph1a, Kdm1a, Ppp2ca, Thbs3, Dock7, Lancl1, Cox4i1, Dsp, Efcab7, Derl3, Mtmr14, Slpi, Maf1, Sarm1, Wdr53, Alg13, Arg1, Sf3b2, Abhd14a, 2810021J22Rik,
Cers2, Ddb1, Frg1, Shmt2, Rpp30, Zfp865, Ube2s, Qki, Smc2, Sgce, Sox7, Abcb6, Sema4a, Rab11b, Cnih1, Rmnd5b, Rnf19b, Usp47, Ccdc157, Igsf11, Zng1, Isyna1, Npcd, Hlcs, Vdac1,
Uros, Ccnb2, Rubcn, Gpr183, Ifi35, Bag5, Map1b, Smc1a, Plgrkt, Rtl6, Phxr4, Sec61a1, Dph2, Colgalt2, Klhdc1, Ccdc43, Stau1, Hacd2, Parp14, Txnip, Styk1, Amer1, Nrip3, Pip4k2c, Sp100,
Copa, Ptpa, Gipc1, Oga, Ing1, Mapk7, Sugp1, Trav12-2, Pcyox1l, Gzmb, H2-K1, Ahcyl2, Lpcat1, Josd2, Zic4, Ppp2r5b, Igfbp6, Uhmk1, Cast, Dach2, Emp1, Oxr1, Gpr68, Utp20, Dmtf1,
Coa3, Plcd1, Dhrs7b, Dlgap4, Uqcrb, B3galt1, Ccdc107, Tsnaxip1, Lancl2, Snrnp48, Vopp1, Syt11, Armc5, Ift70b, Rprd1b, Npm1, Ftl1, Dtx1, Ambra1, Cryl1, Actr5, Zfp609, Eif3l, Arhgef17, Aaas,
Tmem117, Shisa5, Ptpn7, Prdm16, Txnrd1, Pnkd, Cc2d1a, Gpr107, Styx, Rhbdf2, Stx3, Drc8, Mrps30, Igsf9b, Phf10, Zfp746, Srrm2, 4933430I17Rik, Brk1, Gm12185, Mif, Psme3, Rasal3, Sf3a1, Coq8b,
Klhl11, Xrn2, Tbpl1, Strn4, Poln, Eif5a2, Ctns, Tnfaip3, Szrd1, Nr4a1, Cenpx, Lin54, Esr1, Traj20, Ppp2cb, Cd2, Clhc1, Mras, Tdrp, Cenpo, Sp6, H1f5, Zscan29, Snapc3, Elp5,
Zbtb49, Ston2, Ankmy1, Msi2, Paip2, Bud31, Cfap52, Sik2, Rybp, Ap5s1, Bzw1, Trappc8, Stt3a, Zfand6, Dnajc14, Pex13, Rpl18a, Lhfpl6, Cby1, Cmip, Atad1, Zdhhc8, Gmnn, Dbf4, Card6,
Mecom, Emc8, Ngef, Sack1g, Oxa1l, Yap1, Sf3a3, Raph1, Ehf, Btaf1, Iqsec1, Fpgs, Rap2a, Sec61b, Cab39, Becn1, Nipa1, Vps51, Tbrg4, Vps33a, Rilpl1, Dhodh, Celf1, Spata3, Gm10720,
4930519P11Rik, Hps3, F2r, Atp8a2, Gata3, Mcrs1, Phrf1, Stmn1, Strn3, Ndufc1, Trim26, Cdc26, Ppdpf, Kcnk10, 9530068E07Rik, Txndc17, Cacna1s, Smad3, Prrc1, Shox2, Prpsap1, Inpp5b, Mllt6, Nemf, Cenpc1,
Egln1, Susd1, Ifi27, Ythdf2, Ccdc61, Fyn, Timm9, Polr3c, Stim2, Smim33, Vmac, Ppp4r2, Eny2, Shroom3, Aqp7, Cth, Vcan, Rhot1, Rnf2, Rbm12b2, Morf4l2, Nfs1, Mrpl51, Ran, Nudt13,
Pycard, Hspd1, Bub1b, Notch1, Ppp3cc, Ttc13, Csrp2, Arhgap10, Ripor3, Nrbp1, Trub2, Nabp1, Zbtb25, Lyset, Tradd, Mfsd2b, Galt, Ilf3, Eprs1, Pias3, Bsnd, Coprs, Irx3, Mpc1, Sesn3,
Gpc2, Cep95, D930048N14Rik, Mrps12, Cyp1b1, Tnfrsf26, Nfkbie, Taf4b, Ndufa10, Dusp10, Cfap46, Znrf2, Suds3, Med14, Tbcc, Smarca1, Drc2, Zzz3, A330017A19Rik, Psmd10, Zc3h12d, Zfr2, Lig1, Naip1, Nosip,
Eloa, Tomm20, Glo1, Dnajc28, Uggt1, Zfp248, Arl16, Tango6, Ehd2, Vezf1, Fth1, Erp29, Pcgf6, Strip2, Ca3, U2af2, Snap29, H3c2, Hook3, Chmp1b2, Ppfia4, Arhgap11a, Polr2h, Mars1, Prf1,
Npepl1, Ddx3y, Usp44, Ankrd53, Sephs1, Zfand5, Macf1, Psma4, Med15, Nckap5, Thra, Tmem185a, Cilp2, Plekho2, Rmdn1, Tram2, Metap2, Arhgap18, Gpr160, Zdhhc21, Stradb, Kif22, Arl8b, Oaz1, Rragd,
Hltf, Brip1, Lsmem1, P4hb, Snrnp25, Cldnd1, Rpl28, Lgals8, Nhlrc3, Slc39a13, Lilrb4a, Gorab, Enoph1, Mtif3, Trbv12-2, Rnf169, Pus3, 3300002I08Rik, Atp5f1d, Chac2, Pcm1, Taf5, Uba2, Neu3, Prr3,
Gm28042, Rpia, Psen2, Grpel2, Itga6, Fuz, Brd4, Lingo1, Myom3, Bclaf3, Ugt1a6b, Fbxw10, Cntn2, Fkbp1a, Uhrf1, Cfl2, Ifrd1, Fuom, Sec61g, Sack1d, Abcg1, Rab40c, Shfl, Kcnab1, Xpnpep2,
Tra2b, Ppp1r8, Mastl, Dop1b, Szt2, 2010315B03Rik, Zfp607b, Kcnab3, Adam19, Foxo4, Rap1a, Ly6e, Kif18a, Fancb, Bckdk, Gla, Rpl27a, Foxf2, Arc, Polr2m, Serinc1, Cndp2, Zfyve19, Ppip5k1, Slc39a3,
Paics, Cdc23, Eif5b, Tpp1, Phactr2, Tmem183a, Tmem168, Slc35b1, Nedd1, Smad7, Sh3bp5, Cul4a, Med24, Dip2a, Klf15, Caml, Stx2, Samsn1, Bak1, Nsun4, Dclk1, Borcs7, Washc2, Trip11, Sec14l1,
Trappc1, Zfp652, Smarcd1, Hif3a, Spock1, Zfp524, Pde7b, Cpeb4, Bnip1, Kdelr1, Cops7b, Armcx3, Epn1, Faap20, Fbrs, Ccnyl1, Ep400, Tfg, Pcgf2, Mt4, Cgas, Slc25a13, Mrpl50, Fbxo32, Kdm3a,
Acaa1a, Syp, Blmh, Dock2, Fam240a, Dusp4, Mtnap1, Usp30, H60b, Vrk1, Rad50, Polr1has, Rdh13, Rad54b, Tspan8, Shprh, Smarca5, Sigmar1, Maff, Tbc1d12, Tmem39b, Bacc1, Ruvbl1, Vps9d1, Mrgbp,
Nek9, Megf8, Tgfbrap1, Aph1b, Socs7, Hp1bp3, Ubxn6, Smg5, Dennd2c, Nhej1, Cnr2, Usp4, Cpeb2, Ddx56, Haspin, Phyhd1, Prdx4, Vps54, Impdh2, Duoxa1, Itpa, Hmcn2, Ube2w, Tbcb, Psmd14,
Nudt1, Myl6b, Tiam1, Samd13, Rdh1, Mbtps1, Frs3, Ostf1, Neurl3, Peds1, Ercc6l, Fhip2a, Phc3, Vars1, Lrrc57, Fam171a2, Slc16a1, Dcun1d5, Slc23a2, Aamp, Ufc1, Them7, Rabac1, Ccdc192, Ccser2,
Dus2, Zfp322a, Slbp, Tecpr1, Gstz1, Thoc1, Arg2, Sh3rf1, Eef1g, Erlec1, Etf1, Paxip1, Hyal3, Mrnip, Ubxn2a, Msh6, Efr3b, Tnk2, Gm10300, Pigu, Stat5b, Nod1, Bcl2a1d, Taok1, Rex1bd,
Spart, Sumf1, Gpm6b, Dpysl2, Rab5b, Ube2e2, Adipor2, Fam110a, Zfp369, Bbs12, Hnrnpa2b1, Pcgf5, Sympk, P2ry10, Pars2, Itgb2, Hsdl2, Ska1, Crocc, Fadd, Spx, Acsf3, Shroom1, Dtx4, C2cd2l,
Lrrc31, Arhgef40, Glis1, Trpm1, Glrx, Ocm, Ppp2r3d, Gm21969, Slc7a6os, Tbx3, Yipf2, Kidins220, Mcph1, Tatdn3, Gsn, Pex3, Wdr48, Septin7, Ifit1bl1, Polr3a, Scd2, Ssu72, Mlh3, Rabgap1, Aebp2,
Ifnk, Psmb2, Tnnt1, Pwwp2a, Gmppa, Map4k1, Clcf1, Camkk2, Htr1a, Slc52a2, Dnttip1, Gimap7, Nup37, Mtch1, Fndc3b, Sap30l, Zfp608, Spata31e2, E130116L18Rik, Serpina3f, Zfp940, Gdi2, Dazap1, Sdf4, P2rx3,
Surf6, Isca2, Mex3c, Or12j3, Abhd2, Cep104, Cdc42se1, Xylt2, Gabarapl1, Abcc1, Hsd17b4, Trmt13, Entpd1, Cyp2u1, Myc, Mrpl4, Npr1, Tmem40, Cox8a, Bloc1s4, Pttg1, Aox1, Tango2, Dgcr8, Arhgap31,
Ppp2r5e, Lix1, Slc38a12, Zrsr2-ps1, Cyren, Fyb1, Cox7a2, Ddx51, Cebpa, Ttc16, Raly, Nfatc2, Ndufa9, Mbtps2, Rbm27, Ufl1, Dhps, Sdhaf2, Tceal9, Coxfa4l3, Brd8, Rps15a, Grep1, Asb4, Trib2,
Lin7c, Focad, Zfp39, Cnpy2, Cbx6, Tjp2, Uri1, Pcmtd2, Cdc42, Selenoh, Lrp10, Dux, Hnrnph3, Gnpda1, Klc1, Ints5, Smc6, Or2y1, Copz1, Apc2, Krtap20-2, Cul4b, Csnk1a1, Med11, Ralgps1,
Wdr12, Psmd2, Vti1a, Relb, Tlk2, Bfar, Tsr3, Ms4a1, Hcn3, Orc2, Gskip, Rnf145, Ak3, Med1, Rundc3a, Tex9, Dtl, Mttp, Dnajc21, Tmtc3, Zfp438, Vkorc1l1, Prr33, Acvr1b, Gpr162,
Gan, Mrpl38, Prkaca, Bet1, Med19, Ica1, Kdm5d, Spire1, Trps1, Sun2, Cptp, Celf2, Rps27a, Itgb8, Tle1, Col15a1, Ccdc124, Zfp90, Cplane2, Klhl8, Scyl3, Lrrc4, Ift57, Psmd7, Ap1g1,
Mpv17l2, Khdrbs1, Akt3, Ccl4, Dusp23, Ankle1, Slc33a2, Cdca8, Wasl, Man2b2, Rpl23a, Gstp1, Pex11g, Clasp1, Gm10643, Cmpk2, Tut7, Cars1, Tmem25, Ncbp2, Sec14l5, Herc1, Tceal3, Pigw, Anapc5,
Adam15, Rwdd2a, Dcun1d4, Nfe2l1, Commd4, H2-DMb2, Tm9sf1, Cep63, Pla2g4f, Micall1, Gpr135, Sh3bp5l, Klhl14, Sf1, Ncf1, Tnfsf13b, Zdhhc20, Tceanc, Cd8b1, Slc36a4, Gm6899, Ggct, Pet100, Dcaf17, Litafd,
Yy1, Rpusd1, Ubtd2, Cysltr1, Lars1, Ift54, Fmnl3, Tbc1d9, Tmbim6, Nipsnap2, Slc25a16, Cabin1, Nufip2, Naif1, Rab11fip2, St3gal3, Slc12a7, Kiaa0100, Tmem127, Slf2, Ncoa2, Pcdh1, Usp35, Ndufb6, Tmem11,
Sos2, Elk4, Pdhb, Fmo1, 4930507D05Rik, Mex3b, Ilrun, Elf3, Anp32a, Mea1, Numb, Arih1, Adnp2, Zfp655, Cdc45, Dap, Izumo1r, Mtss1, Cfap53, Crip1, Arsk, Sh3bgrl, Cdk7, Ngly1, Klhl9,
Il20rb, Ccdc32, Mmp17, Pgbd5, Asah1, Iscu, Ncapd2, Cstf2t, Gm26938, Tmem169, Ripor2, H2ac7, Tap1, Zfp7, Gipr, Abca1, Heatr1, Chchd1, Dnlz, Cebpz, Tfpt, Eps8, Actr10, Srp9, Zscan20,
Nrn1, Cert1, Ola1, Pomp, Ppp6r3, Rev1, Rnf10, Dipk1a, Adgrg1, Il15ra, Urgcp, Rere, Sema3b, Atmin, Mrtfa, Pcna, Nxt2, Zdhhc18, Cdc20, Pan2, Gpr108, Mfap1a, Inka2, Iqcg, Rab44,
Pxmp4, Skint1, Paxbp1, Inafm2, Immp2l, Lrp11, Dennd11, L1cam, Mki67, Dnmt1, Fhod1, Parp11, Usp33, Acacb, Fem1b, Cplane1, Myl6, Vmn1r4, Sft2d2, Sack1f, Dipk2a, Csnk1g2, Mtco2, Ube2v2, Mterf3,
Fbxo9, Ndufa12, Alyref2, Wsb2, Fut7, Acbd3, Mgat5, Pbrm1, Tm6sf2, Raver1, Nadk, Prrg4, Uevld, Tmem54, Akip1, Rbbp8, Tia1, Intu, Dguok, Mmp16, Slc31a1, Slc6a9, Nup93, Ttc27, Tmed4,
Psme2, Smyd2, Rpp25l, Abcf3, Sars1, Matr3, Man2a2, Ift22, Mcat, Tut4, D3Ertd751e, Naxd, Naa16, Map3k14, Usp19, Exosc8, Pxn, Psme1, Terf1, Prnp, Gmfb, Gramd2a, Cxcl11, Vamp4, Ero1a,
Ccdc88c, Gpatch3, Pdpr, Zfp266, Hspb1, Prkag1, Grn, Zfp367, Kmt5b, Mob1b, Mrpl28, Rpl13a, Irf5, Best1, Osbpl6, Gcc2, Plekhg3, Dck, Snapc4, Slfn9, Abhd11, Gm28557, Cdkn2a, Nars2, Ccdc181,
Zmym1, Vars2, Atp5f1a, Ehbp1, Gm28051, Tmem192, Rrp1b, Ppp4r1, Tbkbp1, Psmc2, Psg16, Pi4ka, Tubg2, Ap3m2, Rapgef2, Slc39a8, Selenof, Mims1, Zmiz1, Cnst, Lrrfip2, C1galt1, Dnajc13, Srsf5, Ushbp1,
Apold1, Eed, Gatd1, Neil2, Ubash3a, G6pc1, Vdac3, Socs4, Gtpbp6, Prkaa1, Cyb5r4, Diras2, Gimap1, Myo9b, Agtpbp1, Wrap73, Serpini1, Mlst8, Nxpe3, Gm3336, Bmpr2, Nr2c2, Sugp2, Dcun1d3, Mcoln1,
Traj6, Slc52a3, Atad2, Emsy, Ankrd42, Baz1b, Agfg1, B3galt5, Kif18b, Cdc42ep3, Zfp867, Cd24a, Tor4a, Rasal1, Sval1, Ik, Pstk, Ccp110, Rffl, Zfp36, Ddx41, Lmtk2, Zfp518b, Ctsd, Ighmbp2,
Prrg1, Erich2, Hexim2, Pianp, Fahd1, Ccrl2, Cct5, Arid3a, Amfr, Macrod2, Rack1, Atraid, Exoc7, Frrs1, Cdc34, Cox5b-ps, Gm2237, Tep1, Phlpp1, Sec24d, Jmjd8, Tsku, Oas3, Rab13, Pcgf1,
Mt1, Azi2, Taf1, Jak1, Krtcap2, Fancm, Il1rn, Mapre3, Atg3, Wwox, Ctu2, Naa38, Fam222a, Traj41, Kif17, D8Ertd738e, Tec, Hspa5, Kpna1, Zyx, Stub1, Sinhcaf, Zdhhc3, Kbtbd6, H3-3a,
Gls2, Tmcc1, Ldb1, Atp4a, Gypa, Selenow, Irak4, Glce, Aagab, Gm28044, Hmx2, Sil1, Ddx59, Lyrm1, Hist1h2ap, Prps1, Or52d1, Atf4, Rtn4ip1, Lair1, Bcat1, Spg7, Batf3, Ubxn2b, Bcl3,
Dnajc11, Gins4, Arl10, Tmem150a, Eif4ebp2, Gm20422, Tbc1d2, Fnbp4, Eif3m, Ndufa2, Slc25a38, Cpt1a, Mrps27, Pard3, Egln2, Spata6l, Psme3ip1, Itpr3, Wdr54, Gm49486, Mia3, Ppfia3, Inip, Spa17, Cercam,
Cd1d1, Gm973, Mkrn1, Cdiptos, Cdh2, Lsm2, Alkbh7, Iars2, Ngrn, Fbxo43, Zfp384, Aprt, Sbds, Cda, Pfn1, Ccr6, Ciao2b, Rtca, Wnk2, Ginm1, Bend6, Bcas3, Plp2, Isy1, Fto,
Notum, Gm20518, Rbbp7, L2hgdh, Arf2, Mfsd11, Nr2f6, Setd6, Tnip3, Paqr5, Txnl4a, Il4, Mydgf, Zfp953, Rfxap, Oaz2, Prpf6, E4f1, Chaf1b, Spry1, Mlec, Gm5444, Pla2g12a, Yes1, Cmas,
Coa4, Zc3h7a, Gsta4, Hsd17b13, Bpgm, Chek2, Ccdc80, Bop1, Tmem185b, Polr3f, Apoo, Nat10, Zmiz2, Wars1, Evl, Naa40, Sectm1b, Tent5b, Nras, Iffo2, Slc16a3, Enkur, Trpm8, Pop5, Actn4,
Mark3, Rps17, Mis18a, Eaf1, Aph1c, Dcaf10, Mdm2, Gpr176, Mief2, Tasl2, Tbc1d32, Slc36a2, Mat2b, Rab3a, Trappc14, Pidd1, Gcnt4, Cln3, Pagr1a, Ckb, Or10j3, Bid, Phb2, Cog3, Stfa2,
Etfa, Ak4, Cstb, Ppp1cb, Tmed2, Rnf227, Irf9, Jcad, Rab1a, Esrra, Gstt3, Avpi1, Acbd4, Ppox, Zfp182, Mc1r, Dnpep, Lcp1, Mdk, Nap1l4, Spcs1, Polr3k, Rps28, Ncapg2, Iws1,
Hcls1, Mdh1b, Cdkn3, Clasrp, 3110070M22Rik, Rsph3a, Opn3, Nop58, Wdr1, Ptrh2, Etnk1, Psmb6, Odad4, Plxnb1, Urb1, Fxr2, Gpr119, Clp1, Atad3a, Mon1b, Atxn7l3b, Pusl1, Slc6a4, 4930558K02Rik, Bach1,
Tmem177, Mrps9, Tmod1, Slc25a23, Iigp1, Slc7a6, Rpl24, 2610318N02Rik, Ftsj3, Ly9, Tpra1, Rbpms, Sertad4, Cyth4, Asf1a, Tomm40, Kcnh4, Rasl10b, Ift46, Zhx3, Sass6, Nde1, Smim13, Ccar2, Ube2j2,
Trio, Trip13, Hebp2, Rad51b, Cep112, Ate1, Mindy2, Fdx2, Dhdh, Gnl2, Tbc1d10c, Slc25a32, Pou5f1, Bbx, Med8, Tmem123, Ccnc, Gdpd5, Elovl2, Ensa, Atp8a1, Smg7, Rnf157, Ubash3b, Podxl,
Fbxo33, Snai2, Pnpla2, Dusp28, Mapkapk5, Uqcr11, Tcea2, Hipk4, Dnajb9, Nsa2, Tfam, Man2b1, Tsg101, Sp140, Gm42674, Podnl1, Mrps17, Marchf6, Ctbs, Clec2h, Rpl17, Enpep, Srp14, Ndufa7, Fitm2,
Trim30d, Sfmbt1, Cdc7, Trbv5, Gar1, Lta4h, Rnpc3, Frmd4a, Ndufb5, Ssmem1, Rnf214, Tmem65, Slc1a2, Zfyve1, Sox6, Mpv17, H2bc22, Foxa3, Cdkn2d, Rdh11, Klrb1f, Myef2, Enkd1, Atp6ap2, Lin9,
Map4k4, Lctl, Gnptab, Zfp141, Hal, Usp27x, Kpna6, Tnfsf14, Psmd1, Dctn1, Ubn2, Gfi1b, G430095P16Rik, Camkmt, Gm29609, Lrpap1, Stard3nl, Arhgap20, Igtp, Mid1ip1, Ercc8, Lipt2, Nphs1, Spib, Zswim3,
Scimp, Spmip7, Tcam1, Pofut2, Capn3, Rab3gap1, Sh3pxd2a, Gm27021, Zfp365, Gcnt1, Trim65, Adck1, Nsmce3, Taldo1, Nisch, Iqcc, Rnls, Acot7, Hacd3, Kiz, Crbn, Ufsp1, Hoxb7, Pabir1, Abitram,
Syf2, Tha1, Hsph1, Spata6, Fes, Stambp, Zdhhc6, Pla2g12b, Slc2a1, Mif4gd, Trac, Polr2a, Iah1, Loxl4, Fosb, Fdxr, Ttc39b, Pdp1, Cbr1, Phykpl, Chd9, Senp5, Ppcs, Mcfd2, Tfrc,
Rgs12, Il9, Gatm, Rpl6, Gin1, Scml4, Zxdc, Sestd1, Dmap1, Mtg1, Hdac7, Dusp18, Gpi1, Rps19, Ide, Zfp574, Map3k10, Tada1, Usp2, Klhdc10, Heatr3, Pglyrp1, Icmt, Zfp579, Noc4l,
Pigf, Gpr137, Fabp9, Fam120a, Vwa5b2, Drap1, Arl4d, Jpt2, Dffb, Cask, Dnm3, Zfp414, Dnajc1, Glcci1, Wfs1, Ppif, Stard6, Manea, Slfn5, Slc43a2, Calca, Rabif, Tmprss3, Hbb-bh2, Cttnbp2nl,
Odr4, Cyb5b, Ap3b1, Zfp882, H4c1, Cox6b1, Nubp1, Fbxo45, Tmem87a, Glud1, Cmtm7, Ahcyl1, Eif3h, Ampd3, Lrrc8d, Idh1, Mbd4, Commd7, Elovl6, Mapk12, Gm42791, Fam133b, Dis3l, Rabggta, Ercc3,
Zdhhc4, Scaf4, Atp11c, Slc11a2, Npdc1, Zfand2b, 4931422A03Rik, Mob3a, Cuta, Capza1, Picalm, Ssb, Mlycd, Rai1, Fam89b, A830005F24Rik, Rasd2, Pias2, Tusc3, Srgap3, Ndufaf8, Bora, Ranbp3, Dpagt1, Nicol1,
Srxn1, Lamp2, Rsph3b, Galk1, Zc3h6, Tmc8, Clu, Mapk1ip1l, Cdk5, Or5l13, Ift56, Fndc7, Raet1e, Nrp1, Ubqln4, Gm10717, Arhgef2, Mcf2l, Glt28d2, Nfix, Dnaja4, Smok2b, Hmgcs1, Gtpbp4, Cyfip1,
Ints14, Tubb4b, Hspa1a, Nacc2, Elmo1, Wdr77, Mycbp, Rpl3, Spg21, Tnfrsf18, Ilf2, Nucb2, Or52n4, Ap1b1, Flvcr1, Pilrb1, Tcf12, Cnot2, Dysf, H2bc9, Fam227a, Suv39h1, Sde2, Dpm1, Supv3l1,
Sppl2b, Tmem165, Gzf1, Ugp2, Cep76, Dnaaf5, H2-Ob, Usf1, Mpo, Siral2, Tbl1xr1, Ruvbl2, Trap1, Zdhhc9, Tmem198, Gbp6, Pus7, Pgm3, Slc39a4, Abca3, Zfp719, Foxred2, Kcnk13, Prps2, Irak1,
Tmc7, Fam171a1, Ulk1, Zscan22, F11r, Crls1, Serpinb1a, Hpgds, Fabp5, Filip1, Arl4c, 1810049J17Rik, Strbp, Slc7a5, Agpat5, Cep89, Igsf9, Cav2, Os9, Ino80, Rps29, Rin2, Gprc5a, Rbm8a, Eif3e,
Psmf1, Paqr3, Xrcc5, Niban1, Fads1, Cops2, Btn2a2, Eif4enif1, Atp10a, Bltp3b, Nceh1, Clcn2, Entpd6, Soat2, Gja1, Lamtor2, Fam32a, Klhl20, Oas1c, Lrif1, Iqce, Clec12a, Lum, H1f10, Naa12,
Msh2, Kbtbd8, Chst15, Clpp, Arfgap1, Ocln, B3galnt2, Naf1, Dtx2, Spdye4b, Tmem179b, Bet1l, Rps14, Cnksr3, Rbm41, Cops8, Tfeb, Lrrc1, Hk1, Kdm4d, Lrrtm2, Tgm2, Cst7, Atp11a, Cyrib,
Vsir, Itpr1, Polr2b, Gpatch4, Mindy1, Nsun5, Rbm34, Aven, Gcc1, Adsl, Rprd2, Dnai7, Cdhr18, Anxa5, Slc30a1, Rprd1a, Slirp, Nolc1, Irf7, Gnb2, Faah, Bloc1s3, Tlr7, Dgkg, Rida,
Def6, Rgcc, Rnf43, Bsg, Ibtk, Insig2, Lcp2, Evi5l, Elac2, Tubg1, Klhl24, Dock4, Fam149b, Pitx2, Mapkap1, Fbxl3, Ktn1, Mettl3, Jmy, Hoxb9, Dtd1, Ctnnbl1, Acadm, Rfxank, Mfsd6,
Pus1, Dgkq, Scarb1, Ppp1r16b, Dph3, Slc29a2, Tmco4, Tg, Gm10715, Ezh1, Pdcd6ip, Amdhd2, Mettl27, Mrpl41, Usp15, Kcnq3, Dusp5, Eif5, Fen1, Trub1, Uqcrh, Sardh, C1rl, Stk11, Rps6,
Osgin2, Ifna4, Galnt11, Aen, Trrap, Dtwd1, Atg9b, Klhl21, Fbxo21, Acbd5, Ypel5, Ptrh1, Fech, Phc2, Zfp850, Tet1, Ccne1, Donson, Stfa2l1, Zmym2, Gon4l, Ighj1, Ttll1, Pan3, Nfe2l2,
Snx30, P2rx4, Usp1, Tcea1, Zfp358, Galnt3, Rnf20, Sdccag8, Lamtor4, Abi2, Mpp7, Rnf7, Ap3b2, Smarcc1, Dagla, Plppr3, Vdac2, Rsbn1l, Inpp5d, Opa3, Ogt, Htra4, Gak, Cd200, Tmem41a,
Dnajc10, Gripap1, Zfp408, Ajm1, Rab5a, Fbxw7, Get1, Dpf1, Med12l, 9930022D16Rik, Hsd17b12, Syt17, Dnajc6, Wdr83os, Rag2, Batf2, Upp1, Hgs, Ttc9c, Pcyt2, Fstl3, Rbm25, Taf1c, Cep55, Rcbtb1,
Brpf3, Mtch2, Arrdc1, Itgb1, Prss43, Il23r, Nt5c, Rcl1, Rnase4, Arhgef28, Fam187b, Gmds, Rnpep, Rchy1, Tmem19, Sptb, Xrcc4, Tbc1d14, Hk2, Nucks1, Rpusd4, Ppm1f, Bltp3a, Rpn1, Tpcn2,
Ap2b1, Itprip, Cdc42ep1, Cysltr2, Rras2, Sf3b6, Ercc5, Tom1l2, Palld, Ext2, Taf9, Hacl1, Stx8, Ntan1, Apol7e, Guf1, Adpgk, Zcrb1, Fbxo47, Ndufaf4, Cchcr1, Kif2a, Rlbp1, Ost4, Sez6,
Ehhadh, Htr1b, Arfgef2, N4bp3, Psmb8, Spc24, Sp1, Snx13, Sesn1, Pon2, Nagk, Cenpt, Calcoco1, Mrto4, Ifi47, Snrpe, Mkrn3, Cstf2, Zc3h10, Zc3hav1, Rcsd1, Msrb2, Dynlt5, Ppp1ca, Mphosph6,
Nudt9, Snx18, Hmg20a, Mtf2, Atp5pd, Cbs, Rnf8, Bub3, Ankrd44, Rhno1, Ccdc163, Fam76b, Tmem50a, Cnih4, Tomm6, Adar, Rab7, Stap2, Orai3, Ptpn18, Rps26, Mmgt1, Tnks, Blnk, Psmc1,
Tle5, Slc25a12, Diaph2, Fbxo40, Tdrd3, Septin10, Gbe1, Tmem106c, Khnyn, Lyzl4, Ddx54, Atrn, Il31, Smarce1, Glod4, Arv1, Elof1, Grk6, Il17rb, Smndc1, Chordc1, Stk40, Pld3, Kif15, Hspa2,
Cdca7l, Cnn3, Errfi1, Psmb3, Nemp1, Gcfc2, Sh2b1, Lrrn2, Rpl11, Snx33, Dock10, Stat6, Tbce, Tm9sf3, Nol10, Dicer1, Dtnbp1, Ldha, Wee1, H2-Q4, Lalba, Frrs1l, Cog4, Ptrhd1, Arhgef12,
Rpl30, Arl14ep, Smpd3, Trit1, Ier2, Ninj2, Hcfc2, Dhx58, Btbd1, Hap1, Entr1, Gatad2b, Rhoc, Ifrd2, Ggact, Aak1, Ptgr2, Cmklr1, Pals2, Fbxl14, Slc1a7, Pcgf3, Pex26, Tbata, G3bp1,
Plekhj1, Trim11, H1f3, Lmf2, Dnajc4, St6galnac6, Plpp5, Ccdc40, Naa35, Slc25a35, Fam117a, Ly75, Zfp606, Was, Gli1, Mks1, Ly96, Il27ra, Foxp4, Napg, Kmt2a, Rcc2, Natd1, Mgat5b, Nkd2,
Mrpl17, Pmm1, Cpne3, Ablim1, Cops6, Twsg1, Krcc1, Stxbp3, Fgf9, Ccdc112, Cbln3, Cryzl2, Sh3tc1, Ndufb2, Zdhhc5, Zfp706, Xaf1, Strada, Csrnp1, Pacs2, Trim7, Slc35a5, Zfp703, Gucy1a1, Rtf1,
Rps6ka3, Adamts20, Gm10190, Cdc42se2, Pxmp2, Tmem273, Atl2, Scn3a, Acot2, Lin37, Tesmin, Nkapd1, Sfmbt2, Rbm17, Tmem268, Krtap19-9b, Stag1, Ddx23, Pfn4, Ednrb, Dusp2, Trim6, Ptms, Hectd3, Dbi,
Meis1, Naa30, Lrrc40, Ubox5, Lrp2, Rgs18, Sertad2, Tnfrsf21, Cd48, Prkrip1, Agap3, Abhd13, Nat8f1, Tbc1d22a, Arl5a, Stk24, Bhlhe41, Rbm22, Qtrt2, Liph, Gpx7, Nek7, Dennd4a, Cacybp, Hnrnpul2,
Grap, Birc6, Apobr, Rasal2, Tubgcp3, Nav2, Galnt9, Hypk, Zfp784, Pnpla7, Psenen, Arhgap25, L3mbtl3, Zfp418, Il3ra, Zfp54, Gpalpp1, Cct6b, Tnfaip8l2, Hirip3, Slc25a19, Med20, Plekhm1, Bclaf1, H2ac6,
Ccdc116, Actn2, Vcf1, Myo1h, Sfrp4, Traf3ip2, Mrps11, Zfp110, Rbms2, Polb, Eif4a3, Dntt, Tubal3, Plscr3, Zfp382, Cdc25b, Cux1, Lsp1, Zfp874b, Usp40, Tmem43, Trim27, Yipf3, Snx16, Yod1,
Cse1l, U2af1l4, Zfyve28, Ndufa13, Chst12, Ubl7, Zfp362, Gas2, Polr2j, Mctp2, Cep164, Hoxa1, H2ac11, Gramd1c, Gm20517, Shkbp1, Acot6, Akt2, Mvb12b, Zfp467, Epm2aip1, Wscd2, Pcbp1, Qtgal, Septin3,
Atg7, Pemt, Set, Mgst3, Mtmr1, Cdkl3, Mink1, Mbnl2, Mta3, Helz2, Lpcat4, Rbbp4, Snd1, Hsp90b1, Park7, Smim3, Syt3, Fbxw8, Atxn1l, Mmp28, Ggt7, Pde12, Teddm2, Pdss2, Abhd5,
Wnt16, Ip6k2, Idh3a, Pcid2, Usp45, Mro, Ift81, Espn, Adprhl1, Kctd20, Myo7a, Cep70, Pik3ca, Ccdc85b, Rab11fip1, Pick1, Gstt2, Rtraf, Rnf183, Mios, Ncald, Aldh6a1, Rbm18, C8g, Shb,
Ido2, Cfdp1, Rgs2, Homer1, Sbk1, Cd79b, Larp1, Clspn, Nt5c3, Trmt10b, Emc7, Stfa3, Rrm1, Zfp646, Klhl35, Zfp13, Knop1, Fam135a, Plaa, Acat2, Tmem163, Kdm5c, Kdm6a, Apba3, Nsmaf,
Daglb, Kri1, Ddr1, Slc35e3, Copb2, Zbtb48, Borcs5, Themis, Igf2r, Naaa, Mfap1b, Rfx1, Smap2, Rad51d, Ak9, Haus8, Rps13, Dennd5b, Emc6, Rab11fip3, Lrpprc, Tmem52, Cog7, Nom1, Crem,
6430548M08Rik, Gm43738, Asb8, Arhgef9, Asrgl1, Farsa, Nono, Cyb561a3, Fam120c, Nxn, Dynlt3, Nudt16, Gcdh, Defb20, Rrn3, Prickle4, Hnrnpa1, Kif11, Pbx3, Slamf6, Kmt5a, Ash1l, Slu7, Cpm, Brwd1
